Organism: Homo sapiens
Source: Enrichr library GeDiPNet 2023
Set type: genes associated with a disease
Resource: http://gedipnet.bicnirrh.res.in/

Genes (48):
ADGRE1, AP3B1, BIRC5, C1R, C1S, COL3A1, CRACR2A, CRP, CTC1, CTSC, CXCL12, CXCR4, DKC1, ELANE, FERMT1, FGF2, FGF3, FPR1, GFI1, GGT1, GLT6D1, GORAB, ITGB2, LINC02022, LYST,
MCM3AP, MFSD1, MMP9, NHP2, NKAIN2, NOP10, NOTCH2, OCRL, PARN, PKN2-AS1, PLG, RTEL1, SIGLEC5, SLC35C1, SRP54, TCIRG1, TENM2, TERC, TERT, TINF2, TNFSF11, USB1, WRAP53

Set: Periodontitis
